# autosomal dominant dyskeratosis congenita 6

Organism: Rattus norvegicus
Source: Rat Genome Database disease ontology annotations
Evidence codes: ISO sequence orthology

A dyskeratosis congenita that has material basis in an autosomal dominant mutation of ACD on chromosome 16q22.1.

Genes annotated directly (1):
- Acd (ACD, shelterin complex subunit and telomerase recruitment factor): ISO from OMIM; ISO from ClinVar PMID:16199547

Identifier: DOID:0070023
Synonyms: ACD-RELATED SHORT TELOMERE SYNDROME; DKCA6
Parent terms: is a Autosomal Dominant Dyskeratosis Congenita
